Organism: Drosophila melanogaster
Source: FlyBase gene groups

Sec61 translocon - testis-specific variant (SEC61T-T) (3):
- CG13426 (uncharacterized protein)
- Sec61alpha (Sec61 alpha subunit)
- Sec61beta (Sec61 beta subunit)

Sec61 translocon - sec61gamma variant (SEC61T-G2) (3):
Sec61alpha, Sec61beta, Sec61gamma

Translocon-associated proteins (SEC-TRAP) (2):
Tapdelta, TRAM

Sec61 translocon - cg8860 variant (SEC61T-CG8860) (3):
Sec61alpha CG8860 Sec61beta

Gene group: Sec61 translocon complex subunits (SEC61TC)
Identifier: FBgg0001851
Parent terms: subgroup of General secretory pathway family (SEC-PF)
Child terms with annotated genes: Sec61 translocon - testis-specific variant (SEC61T-T) (3); Sec61 translocon - sec61gamma variant (SEC61T-G2) (3); Translocon-associated proteins (SEC-TRAP) (2); Sec61 translocon - cg8860 variant (SEC61T-CG8860) (3)
